Gene list: Dopamine
Species: Homo sapiens
Database: Enrichr library IDG Drug Targets 2022
Set type: protein targets of a drug or compound
Resource: https://drugcentral.org/

Genes (34):
ADCY1 ADCY2 ADCY3 ADCY4 ADCY5 ADCY6 ADCY8 ADORA2B ADRA1A ADRA1B ADRA1D ADRA2A ADRA2B ADRA2C ADRB1 ADRB2 DBH DRD1 DRD2 DRD3 DRD4 DRD5 GFER HTR1A KDM4E
MTNR1A MTNR1B OPRD1 OPRK1 OPRM1 SIGMAR1 SLC6A2 SLC6A3 TAAR1
